Organism: Rattus norvegicus
Source: Rat Genome Database, Mammalian Phenotype annotations

Genes whose perturbation gives this phenotype (1):
- Unc5c (unc-5 netrin receptor C): PMID:14993736

Phenotype: absent cerebellum vermis
missing narrow middle zone between the two hemispheres of the cerebellum
Identifier: MP:0000865
Parent terms: is a abnormal cerebellum vermis morphology
